# inhibitory MHC class I receptor activity

Organism: Mus musculus
Source: Gene Ontology annotations
Aspect: molecular function
Evidence codes: IBA biological aspect of ancestor; ISO sequence orthology

Combining with a MHC class I protein complex to mediate signaling that inhibits activation of a lymphocyte.

Genes annotated directly (1):
- Pirb (paired Ig-like receptor B): enables, IBA; ISO

Genes annotated directly: enables, IBA (5):
Lilra5 Lilra6 Pira12 Pira13 Pira2

Identifier: GO:0032396
Parent terms: is a MHC class I receptor activity
Child terms with annotated genes: HLA-A specific inhibitory MHC class I receptor activity (1); HLA-B specific inhibitory MHC class I receptor activity (1)
